Organism: Caenorhabditis elegans
Source: WormEnrichr
Each entry lists genes associated with an anatomical structure.

## PCBR(WBbt:0004405)
Genes: gar-3, unc-103, unc-7, cho-1, unc-17

## PCB(WBbt:0006859)
Genes: gar-3, unc-103, unc-7, cho-1, unc-17

## PCBL(WBbt:0004406)
Genes: gar-3, unc-103, unc-7, cho-1, unc-17

## SPVR(WBbt:0004963)
Genes: lgc-35, lin-29, cho-1, unc-17, top-1

## SPV(WBbt:0006862)
Genes: lgc-35, lin-29, cho-1, unc-17, top-1

## SPVL(WBbt:0004964)
Genes: lgc-35, lin-29, cho-1, unc-17, top-1

## SPCR(WBbt:0004967)
Genes: gar-3, unc-38, unc-103, unc-7, cho-1, unc-17, unc-63, top-1

## SPC(WBbt:0006861)
Genes: gar-3, unc-38, unc-103, unc-7, cho-1, unc-17, unc-63, top-1

## SPCL(WBbt:0004968)
Genes: gar-3, unc-38, unc-103, unc-7, cho-1, unc-17, unc-63, top-1

## RMHR(WBbt:0005009)
Genes: C35E7.11, ser-1, unc-47, cho-1, unc-17, sem-2, mpz-1

## RMH(WBbt:0006843)
Genes: C35E7.11, ser-1, unc-47, cho-1, unc-17, sem-2, mpz-1

## RMHL(WBbt:0005011)
Genes: C35E7.11, ser-1, unc-47, cho-1, unc-17, sem-2, mpz-1

## RMFR(WBbt:0005018)
Genes: C35E7.11, ser-1, cho-1, unc-17, mpz-1

## RMF(WBbt:0006841)
Genes: C35E7.11, ser-1, cho-1, unc-17, mpz-1

## RMFL(WBbt:0005019)
Genes: C35E7.11, ser-1, cho-1, unc-17, mpz-1

## RIR(WBbt:0005047)
Genes: pha-4, nhr-67, cho-1, unc-17, efn-2, glr-2

## P12.a(WBbt:0006888)
Genes: cki-1, ref-2, mig-5, mab-5, egl-5

## int8R(WBbt:0004343)
Genes: vav-1, elt-2, srh-2, nhr-79, K04F10.2, cln-3.1, F53H8.3, rpl-5

## int7R(WBbt:0004344)
Genes: elt-2, srh-2, nhr-79, cln-3.1, F53H8.3, rpl-5

## int6R(WBbt:0004345)
Genes: elt-2, srh-2, nhr-79, cln-3.1, F53H8.3, rpl-5

## int4D(WBbt:0004346)
Genes: elt-2, srh-2, nhr-79, cln-3.1, F53H8.3, rpl-5

## int8L(WBbt:0004348)
Genes: vav-1, elt-2, srh-2, nhr-79, K04F10.2, cln-3.1, F53H8.3, rpl-5

## int7L(WBbt:0004349)
Genes: elt-2, srh-2, nhr-79, cln-3.1, F53H8.3, rpl-5

## int6L(WBbt:0004350)
Genes: elt-2, srh-2, nhr-79, cln-3.1, F53H8.3, rpl-5

## int4V(WBbt:0004351)
Genes: elt-2, srh-2, nhr-79, cln-3.1, F53H8.3, rpl-5

## int5R(WBbt:0004352)
Genes: elt-2, srh-2, nhr-79, cln-3.1, F53H8.3, rpl-5

## int2D(WBbt:0004353)
Genes: elt-2, srh-2, nhr-79, cln-3.1, F53H8.3, rpl-5

## int3D(WBbt:0004354)
Genes: elt-2, srh-2, nhr-79, cln-3.1, F53H8.3, rpl-5

## int5L(WBbt:0004357)
Genes: elt-2, srh-2, nhr-79, cln-3.1, F53H8.3, rpl-5

## int2V(WBbt:0004358)
Genes: elt-2, srh-2, nhr-79, cln-3.1, F53H8.3, rpl-5

## int3V(WBbt:0004359)
Genes: elt-2, srh-2, nhr-79, cln-3.1, F53H8.3, rpl-5

## ABplaapaa(WBbt:0005866)
Genes: ten-1, elt-6, pes-1, cnd-1, egl-18

## ABplaapap(WBbt:0005887)
Genes: ten-1, elt-6, pes-1, cnd-1, egl-18

## ABprapppa(WBbt:0005909)
Genes: ten-1, hlh-14, elt-6, cnd-1, egl-18

## ABpraapap(WBbt:0006062)
Genes: ten-1, elt-6, pes-1, cnd-1, egl-18

## ABplpaap(WBbt:0006077)
Genes: ten-1, elt-6, pes-1, cnd-1, egl-18

## ABpraapaa(WBbt:0006108)
Genes: ten-1, elt-6, pes-1, cnd-1, egl-18

## ABprpaaa(WBbt:0006167)
Genes: ten-1, elt-6, pes-1, cnd-1, egl-18

## ABprpaap(WBbt:0006253)
Genes: ten-1, elt-6, pes-1, cnd-1, egl-18

## ABalpapap(WBbt:0006288)
Genes: pha-4, elt-6, pes-1, cnd-1, egl-18


Collection: Anatomic Associations WormBase 2018
